Set: Atelosteogenesis
Species: Homo sapiens
Database: Harmonizome dataset DISEASES Text-mining Gene-Disease Association Evidence Scores 2025
Description: OMIM mapping confirmed by DO. [SN]. (Human Disease Ontology, DOID_0050648)
Set type: disease
Association: gene-disease associations from automated text-mining of biomedical literature
Measurement: association by text-mining

Genes (90):
- SLC26A2 (solute carrier family 26 member 2)
- FLNB (filamin B)
- SLC13A1 (solute carrier family 13 member 1)
- FLNC (filamin C)
- FLNA (filamin A)
- PAPSS2 (3'-phosphoadenosine 5'-phosphosulfate synthase 2)
- SLC35D1 (solute carrier family 35 member D1)
- COL9A2 (collagen type IX alpha 2 chain)
- SLC26A1 (solute carrier family 26 member 1)
- COL9A1 (collagen type IX alpha 1 chain)
- IHH (Indian hedgehog signaling molecule)
- PAPSS1 (3'-phosphoadenosine 5'-phosphosulfate synthase 1)
- SUCO (SUN domain containing ossification factor)
- COL9A3 (collagen type IX alpha 3 chain)
- MYH3 (myosin heavy chain 3)
- RIPPLY2 (ripply transcriptional repressor 2)
- TRIP11 (thyroid hormone receptor interactor 11)
- CHST14 (carbohydrate sulfotransferase 14)
- FGFR3 (fibroblast growth factor receptor 3)
- MATN3 (matrilin 3)
- SLC26A8 (solute carrier family 26 member 8)
- SLC26A11 (solute carrier family 26 member 11)
- SLC13A4 (solute carrier family 13 member 4)
- OR52N1 (olfactory receptor family 52 subfamily N member 1)
- GDF5 (growth differentiation factor 5)
- CANT1 (calcium activated nucleotidase 1)
- MED4 (mediator complex subunit 4)
- B4GALT7 (beta-1,4-galactosyltransferase 7)
- MESP2 (mesoderm posterior bHLH transcription factor 2)
- SLC26A5 (solute carrier family 26 member 5)
- COL2A1 (collagen type II alpha 1 chain)
- SLC26A3 (solute carrier family 26 member 3)
- OR52N5 (olfactory receptor family 52 subfamily N member 5)
- CHST11 (carbohydrate sulfotransferase 11)
- DSE (dermatan sulfate epimerase)
- SLC26A7 (solute carrier family 26 member 7)
- INPP5K (inositol polyphosphate-5-phosphatase K)
- EVC2 (EvC ciliary complex subunit 2)
- SOX9 (SRY-box transcription factor 9)
- TXNL1 (thioredoxin like 1)
- CHST3 (carbohydrate sulfotransferase 3)
- SLC26A9 (solute carrier family 26 member 9)
- SLC26A4 (solute carrier family 26 member 4)
- ATP6V1E1 (ATPase H+ transporting V1 subunit E1)
- MBD3L5 (methyl-CpG binding domain protein 3 like 5)
- VASN (vasorin)
- CSGALNACT2 (chondroitin sulfate N-acetylgalactosaminyltransferase 2)
- TPST2 (tyrosylprotein sulfotransferase 2)
- OVCH2 (ovochymase 2)
- ACAN (aggrecan)
- P3H1 (prolyl 3-hydroxylase 1)
- LFNG (LFNG O-fucosylpeptide 3-beta-N-acetylglucosaminyltransferase)
- COL1A1 (collagen type I alpha 1 chain)
- VWA5B2 (von Willebrand factor A domain containing 5B2)
- HS6ST1 (heparan sulfate 6-O-sulfotransferase 1)
- MYO10 (myosin X)
- CRTAP (cartilage associated protein)
- FAM20B (FAM20B glycosaminoglycan xylosylkinase)
- ZNF189 (zinc finger protein 189)
- XYLT1 (xylosyltransferase 1)
- NDST1 (N-deacetylase and N-sulfotransferase 1)
- TBX6 (T-box transcription factor 6)
- SPTBN2 (spectrin beta, non-erythrocytic 2)
- ARSI (arylsulfatase family member I)
- CHST6 (carbohydrate sulfotransferase 6)
- ELP1 (elongator acetyltransferase complex subunit 1)
- GDF6 (growth differentiation factor 6)
- RUNX2 (RUNX family transcription factor 2)
- OMD (osteomodulin)
- CHST5 (carbohydrate sulfotransferase 5)
- HS2ST1 (heparan sulfate 2-O-sulfotransferase 1)
- TM2D1 (TM2 domain containing 1)
- TCOF1 (treacle ribosome biogenesis factor 1)
- B3GAT3 (beta-1,3-glucuronyltransferase 3)
- PLOD2 (procollagen-lysine,2-oxoglutarate 5-dioxygenase 2)
- BGN (biglycan)
- CHPF (chondroitin polymerizing factor)
- ADAM15 (ADAM metallopeptidase domain 15)
- CSGALNACT1 (chondroitin sulfate N-acetylgalactosaminyltransferase 1)
- SLC35B3 (solute carrier family 35 member B3)
- COL1A2 (collagen type I alpha 2 chain)
- FERMT3 (FERM domain containing kindlin 3)
- EDIL3 (EGF like and discoidin domains 3)
- SULF2 (sulfatase 2)
- OSTN (osteocrin)
- RTF2 (replication termination factor 2)
- LIMS3 (LIM zinc finger domain containing 3)
- NCCRP1 (NCCRP1, F-box associated domain containing)
- KPRP (keratinocyte proline rich protein)
- CHSY1 (chondroitin sulfate synthase 1)
